Compound: orlistat
Species: Homo sapiens
Database: Probes & Drugs

Targets (6):
- CYP3A4 (cytochrome P450 family 3 subfamily A member 4): biochemical pActivity 6.3
- FASN (fatty acid synthase): biochemical pActivity 6.2
- HSD17B10 (hydroxysteroid 17-beta dehydrogenase 10): biochemical pActivity 4.5
- KDM4E (lysine demethylase 4E): biochemical pActivity 4.45
- MAPT (microtubule associated protein tau): biochemical pActivity 4.7
- USP2 (ubiquitin specific peptidase 2): biochemical pActivity 5.0
